GO term: negative regulation of cGAS/STING signaling pathway
Species: Mus musculus
Database: Gene Ontology annotations
Description: Any process that stops, prevents or reduces the frequency, rate or extent of cGAS/STING signaling pathway.
Identifier: GO:0160049
Parent terms: is a negative regulation of cytoplasmic pattern recognition receptor signaling pathway
Regulates: negatively regulates cGAS/STING signaling pathway
Aspect: biological process
Evidence codes: IDA direct assay; IEA electronic annotation; IMP mutant phenotype; ISO sequence orthology; ISS sequence or structural similarity

Genes annotated directly (12):
- Spsb3 (splA/ryanodine receptor domain and SOCS box containing 3): involved in, ISS; IEA; ISO
- Cul5 (cullin 5): acts upstream of or within, ISO
- Lyplal1 (lysophospholipase-like 1): involved in, ISS; ISO
- Rictor (RPTOR independent companion of MTOR, complex 2): acts upstream of or within, ISO
- Usp18 (ubiquitin specific peptidase 18): involved in, ISS; IEA
- Enpp3 (ectonucleotide pyrophosphatase/phosphodiesterase 3): involved in, IMP PMID:38749434; IEA; ISO
- Peli2 (pellino 2): involved in, ISS; ISO
- Prmt5 (protein arginine N-methyltransferase 5): involved in, ISS; ISO
- Smpdl3a (sphingomyelin phosphodiesterase, acid-like 3A): involved in, IMP PMID:37890481; IEA; ISO
- Prkdc (protein kinase, DNA activated, catalytic polypeptide): acts upstream of or within, ISO | involved in, IEA; ISO
- Trim30a (tripartite motif-containing 30A): involved in, IDA PMID:26114947
- Aars2 (alanyl-tRNA synthetase 2, mitochondrial): involved in, IDA PMID:39322678; IEA; ISO

Genes annotated directly: involved in, IEA; ISO (6):
Akt1, Aurkb, Banf1, Ppp6c, Trex1, Zdhhc18

Genes annotated directly: involved in, ISO (6):
Irgm1 Cgas Parp1 Igtp Irgm2 Pcbp2
